Organism: Mus musculus (genes given as human orthologs)
Source: Harmonizome dataset MPO Gene-Phenotype Associations
Set type: phenotype
Association: gene-phenotype associations from phenotyping studies of knockout mice
Measurement: association by various assays depending on phenotype

Genes (569):
ABCA1, ABI1, ACVR1, ACVR1B, ACVRL1, ADAM10, ADAM17, ADAR, ADM, AFDN, AGO2, AIP, AKT1, ALAS2, ALDH1A2, ALKBH1, AMN, AMOT, ANGPT1, ANGPTL6, ANKRD17, APEX1, APH1A, APOB, ARAP3,
ARC, ARFRP1, ARID1A, ARID3A, ARNT, ASCL2, ATAD3A, ATF2, ATP11A, ATP7A, ATR, AURKB, AXIN1, BECN1, BIRC5, BIRC6, BMP1, BMP2, BMP4, BMP5, BMP8B, BMPR2, BPTF, BRAF, BRCA1,
BRCA2, BRD1, C3, CALCRL, CAPN2, CAPNS1, CASP8, CBFB, CBS, CCDC160, CCM2, CCN1, CCNF, CDH1, CDH2, CDH5, CDK7, CDKN1C, CDX1, CDX2, CDX4, CELF1, CENPA, CHM, CHMP5,
CHRD, CHTOP, CHUK, CIRSR, CITED1, COL27A1, COL4A1, COL5A1, COMMD1, COMT, COPS2, COPS3, CR1L, CRB2, CREBBP, CRIPTO, CRKL, CSF2, CSK, CSNK2B, CTBP2, CTCF, CTDNEP1, CTNNA1, CTNNB1,
CUBN, CUL3, CUL4B, CUL7, CXADR, CXXC1, CYCS, DAB2, DAD1, DAG1, DAP3, DAXX, DDX11, DHX9, DICER1, DLC1, DLGAP5, DLK1, DLL4, DLX3, DNAJB6, DNM1L, DNMT1, DNMT3L, DOT1L,
DPH3, DUSP9, EBP, EFNB2, EGFR, EGLN1, EHMT2, ELAVL1, ELF5, ELP1, ENG, ENPP2, EOMES, EP300, EPAS1, EPB41L5, EPCAM, EPHB4, EPO, EPOR, ERF, ERG, ERN1, ERVFRD-1, ESRRB,
ESX1, ETS2, ETV2, ETV6, EVX1, EXOC4, EXT1, EZH2, F2, F2R, F3, F5, F9, FBN1, FBXL5, FBXO5, FBXW7, FBXW8, FEN1, FGF8, FGFR1, FGFR2, FGFRL1, FGG, FHOD3,
FKBP4, FKTN, FLI1, FLT1, FLT4, FN1, FOS, FOSL1, FOXD3, FOXF1, FOXO1, FRS2, FURIN, FXN, FZD5, FZR1, G6PD, GAB1, GAD1, GADD45GIP1, GATA1, GATA2, GATA4, GATAD2A, GCM1,
GFI1B, GHR, GINS1, GJB2, GJB3, GJB5, GJC1, GLMN, GMNN, GNA13, GNL3, GNPNAT1, GPC3, GRB10, GRB2, GTF2I, GTF2IRD1, H19, HAND1, HAS2, HCST, HDAC1, HEMK2, HGF, HGS,
HIF1A, HIRA, HMGCL, HMX3, HNF1B, HNF4A, HNRNPU, HOXA13, HS6ST1, HSD17B12, HSD17B2, HSD17B7, HSF1, HSP90AB1, HSP90B1, HTT, HUS1, IFNG, IFNGR1, IFT27, IGF2, IGF2BP1, IGF2R, IHH, IL10,
IL11RA, IL15, IL2RG, IL5, ILK, INCENP, IPMK, ITGA2B, ITGA4, ITGA5, ITGAV, ITGB1, ITGB3, ITGB7, ITGB8, JAG1, JAK2, JUP, KAT2A, KAT7, KCNQ1OT1, KDM6A, KDM8, KDR, KLF1,
KLF2, KLF5, KLF6, KRIT1, KRT8, LAMA1, LAMA5, LAMB1, LAMC1, LAMTOR1, LDB1, LEFTY2, LEMD3, LFNG, LHX1, LIF, LIFR, LIMS1, LIN9, LLGL2, LMO2, LPAR3, LRP2, MAP2K1, MAP3K3,
MAP3K7, MAPK1, MAPK14, MAPK7, MDFI, MECOM, MECP2, MED1, MED24, MEF2C, MEG3, MESD, MEST, MET, MFN2, MIB1, MIXL1, MLST8, MPI, MRTFB, MTOR, MTTP, MYB, MYC, MYCN,
MYH9, MYL1, MYL7, MYOCD, NANOG, NBEA, NBN, NCKAP1, NCOA1, NCOA6, NCSTN, NDUFA13, NF2, NKX2-5, NOA1, NODAL, NOTCH1, NOTCH2, NPM1, NPRL3, NR5A2, NR6A1, NRK, NRP1, NSD1,
NSDHL, NUMB, OSR1, OTX2, OVOL2, PAK4, PALB2, PAM, PARVA, PAXIP1, PBRM1, PDGFB, PDGFRA, PDGFRB, PDPK1, PEG10, PELO, PGF, PGR, PHLDA2, PIGA, PIK3CA, PIKFYVE, PISD, PKD1,
PKD2, PKNOX1, PLAC1, PLCB3, PLCG1, PLK2, PLOD3, PLPP3, PMM2, PNPLA6, POFUT1, POFUT2, POGLUT1, POLD1, POMT1, POMT2, PON3, POU2F1, PPARD, PPARG, PPP1R8, PPP3R1, PRDM1, PRDM6, PRICKLE1,
PRKAR1A, PRKCI, PRLR, PRMT1, PROCR, PROS1, PTEN, PTGS2, PTK2, PTP4A2, PTPN11, PTPN12, PTPRB, PTPRJ, PXN, QKI, RAD23B, RAD51, RAF1, RAMP2, RANGAP1, RAPGEF2, RASA1, RASIP1, RB1,
RBPJ, RCOR1, RECK, RECQL4, REV3L, RICTOR, RLIM, RNASEH2B, RNF7, ROCK2, RPL38, RPS6KA6, RPTOR, RSPO3, RTEL1, RTL1, RUNX1, RXRA, RYBP, S100A8, S1PR1, SALL4, SAV1, SBDS, SDC4,
SEC24B, SENP1, SENP2, SERPINC1, SETD2, SHC1, SLC20A1, SLC25A19, SLC31A1, SLC32A1, SLC34A2, SLC8A1, SMAD1, SMAD2, SMAD4, SMAD5, SMCHD1, SMO, SNAI1, SNX13, SOCS3, SOS1, SOX17, SOX2, SOX7,
SP3, SPINT1, SPTBN1, SRC, SS18, SSB, SSR3, STK11, SUCLA2, SUZ12, TAF10, TAL1, TBP, TBX20, TBX3, TBX4, TBXT, TEAD1, TEAD4, TEK, TENM4, TERF1, TFAP2C, TFDP1, TFEB,
TFPI, TFRC, TGFB1, TGFBR1, TGFBR2, TGIF1, THBD, TLE3, TLN1, TLX2, TMED2, TMEM100, TMOD1, TNRC6A, TP63, TPT1, TRA2B, TRAIP, TRIM28, TRIM33, TRIP12, TRRAP, TSC2, TSG101, TSIX,
TTN, TTPA, TXN, TXNRD1, TYROBP, UBC, UBE2L3, UBP1, UBR4, UBR5, UGCG, UGDH, UHRF1, USP7, USP9X, UTF1, VANGL2, VCAM1, VEGFA, VHL, VPS26A, VPS53, WASF2, WASHC1, WASL,
WDR83, WNK1, WNT2, WNT3, WNT6, WNT7B, XIST, YAP1, ZBTB17, ZFAT, ZFP36L1, ZFP36L2, ZFPM1, ZFX, ZIC3, ZMIZ1, ZNF148, ZNF830, ZPR1

Gene list: abnormal extraembryonic tissue morphology
any structural anomaly of the membranes involved with embryonic protection and nutrition (Mammalian Phenotype Ontology, MP_0002086)
Link: http://www.informatics.jax.org/searches/Phat.cgi?id=MP:0002086
